tryptophan-tRNA ligase activity
Dictyostelium discoideum, Gene Ontology annotations

Catalysis of the reaction: ATP + L-tryptophan + tRNA(Trp) = AMP + diphosphate + L-tryptophanyl-tRNA(Trp).

Identifier: GO:0004830
Synonyms: tryptophanyl-tRNA synthetase activity
Parent terms: is a aminoacyl-tRNA ligase activity
Aspect: molecular function
Evidence codes: IBA biological aspect of ancestor; IEA electronic annotation; ISS sequence or structural similarity

Genes annotated directly (2):
- mtrpS (tryptophan-tRNA ligase): enables, IEA; ISS; IBA
- trpS (tryptophan-tRNA ligase): enables, IEA; ISS; IBA
